# PMC5669850 F1

Organism: Homo sapiens
Source: Enrichr library PFOCR Pathways 2023
Set type: genes read from a pathway figure of a published paper
Resource: https://pfocr.wikipathways.org/

Genes (9):
NOD1, NOD2, RIF1, TIRAP, TLR2, TLR3, TLR5, TLR9, TRAF6

Study: PMC5669850
